Organism: Homo sapiens
Source: Harmonizome dataset COSMIC Cell Line Gene Mutation Profiles
Set type: cell line
Association: gene-cell line associations by mutation of gene in cell line
Measurement: gene mutation by data aggregation

Genes (584):
AARS1, ABCA3, ABCC3, ABCG1, ABI3BP, ABLIM1, ABLIM2, ABRA, ABTB2, ABTB3, ACACA, ACACB, ACO1, ACTN4, ADAM12, ADAM2, ADAM29, ADAMTSL1, ADCK1, ADCY3, ADCY4, ADCY8, ADGRG1, ADGRG3, ADGRL1,
ADGRV1, ADNP, AFAP1, AHDC1, AKAP13, AKAP3, AKAP4, ANK2, ANKRD30BL, ANXA3, AP1G2, APBB1IP, APC, APH1A, APOBEC3B, APOL6, ARAF, ARHGDIB, ARHGEF19, ARV1, ASPM, ATAD3B, ATM, ATP13A2, ATP2A3,
ATP5ME, ATP8B2, BAHCC1, BAZ1B, BCL9L, BCOR, BET1L, BHLHE41, BMPR2, BMX, BNC2, BPGM, BRICD5, BUD23, C1R, CACNA2D3, CACNG2, CADPS, CALD1, CAPN8, CAPSL, CARMIL1, CASP8AP2, CCAR1, CCDC39,
CCDC89, CCNG2, CCSER1, CD163L1, CD22, CDC42BPG, CDH9, CDHR4, CEMIP2, CEP128, CEP152, CEP164, CEP44, CEP55, CERT1, CES5A, CFAP184, CFAP251, CFHR3, CHD6, CHKA, CILP2, CKMT2, CLDN20, CLIP1,
CLN5, CNGB1, CNNM1, CNTN3, COG3, CPNE1, CPSF1, CRB2, CSMD2, CTBP2, CTRC, CTSW, CTTNBP2, CUL7, DAND5, DCDC1, DCDC2B, DCUN1D1, DDHD2, DDX12P, DDX24, DDX25, DDX54, DEFB4A, DENND3,
DENND6B, DGAT2L6, DGCR2, DGKA, DGKH, DGKZ, DHCR7, DHRS13, DHRS4, DLEU1, DMXL2, DNAH1, DOCK6, DONSON, DOT1L, DPYD, DTNA, DUOX1, DUOX2, DYNC1LI2, EEF1B2, EFHB, EGR4, EHBP1, EIF2S1,
ELK3, ENPP3, EPX, ERC2, ERO1A, ESCO2, ESYT3, ETNPPL, EXD3, EXOC6, FAM117A, FAM153B, FAM186B, FAM47B, FAM47C, FANCG, FAT3, FBN2, FBN3, FBXO40, FER1L5, FGF13, FGFR2, FKBP4, FLG,
FLNA, FLT4, FNDC4, FOCAD, FPR3, FRMPD1, GAD2, GALK2, GALM, GAPVD1, GCSAM, GGT7, GLMN, GNG13, GNPDA2, GOLGA1, GON4L, GORAB, GRM3, GSTM3, GUCY2F, HACL2, HADH, HADHB, HAUS6,
HCN3, HDAC10, HDAC7, HEPHL1, HERC1, HERC2, HEXA, HIF1A, HIPK3, HIVEP2, HK3, HLA-DQA1, HOXA6, HOXA7, HSPA14, HTR1A, ICAM1, IFIH1, IFT172, IGLL5, IGSF3, IGSF9, IKBKB, IKZF1, IL10RB,
IL17RC, IL4R, IL7R, IMPG2, INO80E, IRAG1, IRAG2, IRAK1BP1, ITCH, ITFG2, ITGA5, ITIH4, ITPRIP, KANK1, KCNA1, KCNA5, KCND3, KCNT1, KDM1B, KDR, KERA, KIAA1671, KIF18B, KIF19, KIF1A,
KIFC3, KL, KLHL27, KLHL41, KMT2C, KRT17, KRT40, LAMA2, LAMA5, LCT, LDHC, LETM1, LHX2, LIMK2, LIX1, LMCD1, LOXL4, LRCH1, LRCH2, LRP1B, LRRC37A2, LRRN4, LSM11, LYPD1, LYST,
MANBA, MAP3K15, MBOAT7, MEF2A, MEGF11, MFRP, MFSD2B, MGAT5, MGRN1, MGST3, MKLN1, MMP15, MMP2, MMP26, MPHOSPH10, MPND, MRC2, MRM1, MROH7, MRPS9, MRRF, MRTFA, MRTFB, MT1M, MTMR14,
MUC12, MUC16, MUC17, MUC2, MUC4, MUC5AC, MUC5B, MYCBP2, MYH7B, MYO1B, MYOF, MYOG, MYRIP, NARF, NBEAL1, NDST1, NEFM, NF1, NFATC3, NLRP5, NOP2, NRIP1, NSG2, NUDT8, NUP210,
NUP214, OCSTAMP, OGDHL, OPRK1, OR10V1, OR2C3, OR52E2, OR5J2, OR5M9, OR5T1, OR7A10, OR8U3, ORM1, OSBPL1A, OTOG, PABPC3, PADI4, PAK2, PCDH15, PCDH18, PCDHA9, PCDHB15, PCDHGB2, PCED1A, PCNT,
PCYT1B, PDCD6, PDE4C, PDE6D, PDS5A, PFN3, PIGL, PIK3CD, PIK3R1, PKD1L2, PKD2, PLBD2, PLEKHA7, PLEKHM1, PLSCR4, PLXNA3, POC5, POLN, POLR3C, PPFIA1, PPIG, PPL, PPOX, PRAMEF1, PRB1,
PRB2, PRIMPOL, PRKAA1, PRKAR1B, PRKD3, PRMT9, PRRC2A, PRSS21, PRX, PSMB7, PSTPIP1, PTCHD1, PTGS1, PTK2B, PTPRK, PTPRT, PTPRU, PXDN, QRFP, RALGAPA1, RALYL, RANBP17, RASEF, RASGRP1, RBM44,
RCOR3, RCVRN, RECQL4, RGL4, RGS19, RGS8, RGS9, RHEB, RIC1, RIPPLY1, RNF10, RNF170, RNF175, RNF216, ROBO2, RTP2, RYR2, SALL3, SAMD14, SAXO1, SCAMP3, SCFD2, SCG2, SCN3A, SEC16A,
SEC24B, SEL1L3, SEMA6B, SESN1, SESN2, SETMAR, SFMBT2, SFTPA1, SFXN3, SGSM3, SH2B3, SH2D3C, SH3PXD2B, SH3TC2, SHANK2, SHROOM4, SI, SIL1, SIN3B, SLC13A1, SLC16A11, SLC20A2, SLC22A3, SLC23A2, SLC25A23,
SLC25A35, SLC2A8, SLC33A1, SLC34A1, SLC35F3, SLC36A1, SLC39A8, SLC41A1, SLC4A8, SLC6A2, SLC6A6, SLC6A8, SLC7A14, SLC7A4, SLC7A9, SLC8A2, SLCO1C1, SLIT3, SMAD4, SMPDL3B, SMURF2, SNAP47, SNN, SNX19, SNX5,
SOCS4, SORCS2, SOX4, SP3, SPACA7, SPATA2L, SPATA31F1, SPESP1, SPG7, SPPL2C, SPTBN5, SRCAP, SRGN, ST3GAL1, SUSD2, SYBU, SYNE1, TAC1, TBC1D17, TBC1D23, TCF19, TENM4, THSD1, TIAM2, TICAM1,
TIMM10, TIMMDC1, TKT, TMC2, TMEM132B, TMF1, TNFSF11, TNFSF18, TNK2, TNNT3, TNS1, TOR3A, TREML4, TRIM2, TRIM44, TRPM5, TRPS1, TRPV6, TSC2, TSHZ2, TSLIG3A, TSPOAP1, TTC3, TTLL4, TTN,
TUBGCP6, TUT4, UACA, UBE2N, UBN2, UBR1, UCN2, UGT2B15, UNC13C, UNC5B, USP26, USP40, USP42, USP43, USP54, UTP14A, UTP18, VAV1, VIL1, VPS13A, VPS37D, WDR17, WDR81, WLS, WNK2,
WNT10B, WNT4, WNT7B, ZDHHC18, ZFHX3, ZFP37, ZFP42, ZFYVE28, ZIC1, ZKSCAN7, ZMIZ1, ZNF142, ZNF18, ZNF215, ZNF217, ZNF235, ZNF257, ZNF410, ZNF430, ZNF483, ZNF493, ZNF518B, ZNF598, ZNF605, ZNF687,
ZNF697, ZNF721, ZNF75A, ZNF780A, ZNF791, ZNF792, ZNF844, ZNF93, ZXDC

Gene list: SNU-283
cell line derived from large_intestine (Cancer Cell Line Encyclopedia)
